# GO0005025 transforming growth factor beta receptor activity type i

Organism: Homo sapiens
Source: miEAA, miRWalk GO mature

microRNAs (18):
hsa-miR-148a-3p, hsa-miR-19b-3p, hsa-miR-204-5p, hsa-miR-128-3p, hsa-let-7c, hsa-miR-142-3p, hsa-miR-101-3p, hsa-let-7d-5p, hsa-miR-130a-3p, hsa-miR-335-5p, hsa-miR-140-5p, hsa-miR-98-5p, hsa-miR-197-3p, hsa-miR-125b-5p, hsa-let-7c-5p, hsa-let-7a-5p, hsa-miR-130b-3p, hsa-miR-186-5p
